bone destruction
Homo sapiens, DisGeNET, all sources

UMLS: C0238790
Class: Disease or Syndrome

Score 0.1 to 0.3 (3):
- IL17A (interleukin 17A)
- TNF (tumor necrosis factor)
- TNFSF11 (TNF superfamily member 11)

Score below 0.1, mostly text-mined (231):
TNFRSF11B, PTHLH, BTF3P11, CTSK, IL6, SPP1, TNFRSF11A, IL23A, GLI2, CXCL10, NFATC1, MAPK1, DKK1, CRK, MAPK14, HIF1A, HMGB1, IL1B, IL4, CCL3, VEGFA, AIMP2, GRAP2, AHSA1, RNF19A,
POLDIP2, FOXP3, SOST, BTK, CRP, HLA-DRB1, IL1A, IL10, LRP5, MIP, MMP3, MMP14, PTPA, MAPK8, PTEN, CCL2, SH3BP2, SYK, TLR4, TRAF3, TRAF6, SEMA3A, HPSE, ANGPTL4, TLR7,
IL33, ANBC, DNAJB7, MIR223, ADAM8, ADK, AHR, B2M, BACH1, BDNF, BMP6, BMPR1A, BSG, CALCA, CALD1, RUNX2, RUNX3, CD9, CD80, CDKN2A, CDKN2D, CHI3L1, CCR7, CNR2, CRMP1,
CSF1, CSF1R, CSK, CTLA4, CUX1, DECR1, TYMP, EDA, EPHB2, ESR1, F9, FAT1, FCGR3A, FN1, GABPA, GFI1, GPI, GSK3B, HBZ, HCK, HDAC1, HGF, HMOX1, IFNG, CCN1,
IKBKB, IL3, IL7, CXCL8, CXCR1, IL11, KLHL27, ITGB3, KIF22, LOX, LRP6, CD46, MET, MMP7, MMP9, MMP13, MST1R, MT-CO2, NFE2L2, NFKB2, GNE, NTRK1, OAS3, P2RX7, PECAM1,
PLD1, PLG, PLK1, PPIA, MAPK3, MAPK11, PRL, LGMN, PTH, PTN, RAF1, REG1A, RET, RORA, RPS19, S100A4, CCL19, CCL21, SDC1, CXCL12, PMEL, STAT3, ADAM17, MAP3K7, PRDX2,
TGFB1, TGFBR1, THAS, TIMP1, TLR2, TLR3, NR2C2, TWIST1, UTRN, CXCR4, TAM, IKBKG, DGKZ, DENR, TNFSF14, NRP1, SOCS3, MYOM2, NTN1, SART3, HDAC9, SCO2, ABCC5, DNM1L, NAMPT,
G3BP1, NOD1, SEMA4D, TMED2, TPPP, WIF1, CHP1, TPX2, KDM4B, ICOSLG, SMUG1, DAPK2, ASF1A, ATL3, SND1, IL37, IL17B, ICOS, OBP2A, IL20, IL22, DEF6, DCXR, ZBTB7A, SIRT6,
GDE1, IL17D, TREM2, TRIM44, ASH1L, MYDGF, PMEPA1, NDRG2, NCOA5, IL21, CLEC7A, ASCC2, IL38, NLRP12, PPARGC1B, NRSN1, COMMD1, CREBRF, IL27, EEIG1, MIR106B, MIR10B, MIR146A, MIR19A, MIR335,
MIR429, BOP, LOC102723996, LINC02605, H3P13, H3P19
